Organism: Homo sapiens
Source: Enrichr library Rummagene transcription factors
Set type: gene sets mined from supplementary tables of open-access papers
Resource: https://rummagene.com/

Genes (220):
KPNA3, PF4V1, PPY, NPR3, IL22RA1, UCN3, MCM2, SLBP, SERPINA10, AKAP12, MC5R, CHD1, CEP350, TUT4, F10, AGL, TJP2, IL17A, IL10, ZNF136, NPFFR2, F5, THBD, CXCL1, MMRN1,
NHLRC1, NAP1L4, SH2D4A, F12, NINL, CHAF1A, MC4R, CBX1, CD101, SDCBP2, EDN2, TRPM6, IL6, SRGN, MST1R, SETD7, CD200, PBXIP1, CRHR2, NASP, NBR1, FMN1, IL24, SNTG2, SERPINA5,
ZBED4, GAST, PTPN3, ATE1, PTOV1, HAT1, PRKAG2, PRKAB1, ASIP, AJUBA, H1-4, ADCYAP1R1, SLC1A2, PRDM15, APOH, CNR1, KLKB1, FAT1, FGF10, CRLS1, IFNL1, F3, APOB, GAD2, PF4,
DNTTIP2, ADCYAP1, PROC, EMSY, RAB32, PIM1, PRKAB2, ADNP2, RAD51B, IL17RA, PRDM2, NPY4R, MMP12, FGG, SHMT1, NPY5R, DPPA4, KPNA4, NPR2, IL23A, AGRP, IL19, H1-5, IL10RB, AURKAIP1,
ANPEP, CRIP1, PRR13, LRP2, LAD1, AKAP5, IL10RA, PLPP1, HCRTR2, RPS6KA5, IL20RA, CRHR1, LUZP2, CDC7, SEMG2, CBX6, SMARCA4, PAM, DPPA2, H2AZ2, ZNF250, F11, CYP2C18, HCRTR1, VIP,
SIRT7, MCM3, RALGPS2, NPPB, ROPN1, SH3D19, NPY1R, HCRT, PROS1, CEP135, NPFFR1, HYAL2, SCTR, NPY, KCNK9, POMC, FXYD1, SYNM, PLAT, NBEA, CD200R1, NPFF, IFNL3, MC1R, F13A1,
BARD1, SEMG1, IFNL2, ARHGEF19, DAAM1, IL20, L3MBTL1, FOXA1, UCN2, ROPN1B, CLEC1B, MME, NPPA, CXCL2, CD200R1L, NPY2R, CRH, MAPKAP1, ORC5, SSH1, F13B, SH3GL3, USP8, IL6R, SFN,
CBY2, CHD5, VIPR1, VIPR2, ULK2, H2BC26, UCN, AKAP3, ORC4, IL22RA2, DTNA, NPY4R2, FNBP1L, MC3R, PRKAR2A, FAM50B, NPPC, TRPM7, IL23R, ADM, KCNK3, PKP2, TSPYL4, MAP1LC3A, IL20RB,
DNAJB6, PPFIBP1, ARL5A, CRHBP, CXCL3, SCT, FGB, IL12B, MCM6, NDUFV3, TFPI, MYCBPAP, DPYSL4, DYRK2, SSB, LINC02210-CRHR1, SH3GL1, ARHGAP32, MYH10, IL22

Gene set: PMC6487024-13148 2019 658 MOESM2 ESM.xlsx-S10-Pr Intrc ADNP-1-Unnamed 1 ADNP
Study: PMC6487024
